# DISEASE OF METABOLISM

Organism: Homo sapiens
Source: Enrichr library Jensen DISEASES Experimental 2025
Set type: genes associated with a disease
Resource: http://diseases.jensenlab.org/

Genes (497):
HSPA4, H4C4, ANAPC10, TIGAR, PPARG, CLCNKA, FBXO46, TSSK6, PNPLA2, HOXB3, LILRB5, EPHA2, H2AC6, NEGR1, NUP85, C17orf58, H1-1, OVCA2, H4C1, HLA-DRA, TMEM18, MTNR1B, FLAD1, NFATC2IP, WFS1,
PCSK1, ATPAF2, EPS8L2, PRKCH, TARM1, DNAJC5G, HIC1, INTS10, PNPLA3, SCD, RFXANK, TMEM59L, NUCB2, FGF23, BCAT2, UBE2E2, HEPACAM, PKD2, NTN5, SLC17A3, APOC1, LIN7C, SLC50A1, PFKFB3, EYA1,
APOC3, JAKMIP1, SLC25A22, SPP1, DOCK7, GPR4, TSEN34, SLC17A2, WDR1, MSANTD2, LILRA6, RBM5, L3MBTL3, GCKR, HMGA1, MTMR9, OR12D2, IDE, HLA-DRB5, GPAM, ABCB11, SPNS1, SSR1, TP53INP1, MBOAT7,
NYAP2, NUDT3, KLC2, CYP21A2, OR2H1, SLC30A8, TAP2, NEU1, MMS22L, SRPRB, CD19, PNPLA5, HSPB7, MET, BCL7B, CCNE2, IGF2, TUFM, DCP1A, EML2, CLPTM1, THADA, PTPN22, MUC1, TTPAL,
CEBPA, TRAIP, ATP2A1, DLG5, LENEP, OR5V1, TSPAN4, TOR1A, SEC22A, IZUMO1, CFB, ADH6, NECTIN2, DDX52, VPS37D, ZNF512, GPAT4, H1-6, RBM6, RNF146, HOXB2, DNAJC27, ALPK2, HIPK1, IL2RA,
MYO15A, FTO, ATXN2, ADAM15, APOC2, ZBTB7B, TBL2, SPO11, CDH6, DCST2, CLCNKB, PPIF, NRBP1, TRIM54, OPA3, GAL3ST3, CCND2, TNFAIP2, LILRB3, ADH7, BAZ1B, RPLP2, CCR1, RPS24, ALDH2,
STAG1, CCR3, ERLIN1, ADIPOQ, HLA-DQA1, C2, MON1A, DNMBP, MARCHF5, GGA3, PPP2R2C, ADH1A, TH, NR2C2AP, GUCD1, OR10C1, SIK3, ZNF827, IGF2BP2, ARHGEF19, FNDC4, DRG2, ACAD10, GAS2L3, TTC39B,
USP20, PARVB, E2F3, KCNMA1, NDUFA13, JPT1, HLX, TNXB, SAMM50, C9orf78, FBXO42, TMEM236, NCOA1, ABCG2, H2AC4, KIF11, AP4B1, LRRC75B, ATXN2L, PEX26, SPACA4, MST1R, HHIP, GATAD2A, KCNJ11,
H1-4, LEPROT, AKNA, HACD2, H2BC4, HOXB7, TMEM244, C12orf43, CEBPG, RSBN1, SNRPD2, GRM4, GID4, XBP1, MC4R, GATD1, CWF19L1, ADCY3, SLC30A3, COL27A1, RPS9, SERINC3, MPV17, NOSTRIN, SACK1E,
MTTP, CAPZA2, SLC67A1, DPM3, PAM, RTN4RL1, TNKS, CRTC1, KRTCAP3, APOA1, SF3B2, HLA-DQA2, PEPD, TRIM46, EFNA1, OTULIN, PDE2A, UPB1, CDC42BPB, CD151, OR12D3, SAXO1, MICAL3, OSCAR, CRLF1,
CPN1, FUT2, NSMCE2, RBM38, DRC3, PHTF1, ADAMTSL1, PRPF31, PLEKHH2, ABCC8, HK1, ARAP1, EYA2, H2BC3, C4orf50, POLR2L, PRRX2, ZCCHC10, PTGES, TACR2, GRB2, SLC35G5, BCAM, SPRY2, SLC44A4,
TM6SF2, ADH1C, BMP7, YJEFN3, TKT, ARL15, TOR1B, TRIM38, BORCS8, RPGRIP1L, H1-2, PKD2L1, HNF1A, MAU2, MIF4GD, NDUFAF6, KCNQ1, MED30, SH2B1, SLC25A19, INTS8, MKRN2, RPL39L, FSTL4, WHR1,
ADH1B, FAT3, INS, FAM131C, LPL, NEDD4L, SYN2, PAX7, CENPO, C1GALT1C1L, ZNF557, C4orf51, TCF7L2, JAZF1, HAPLN4, NKX6-3, RFT1, CA11, CUX2, LAT, IFT172, SNX17, KLHL32, BTNL2, MKRN2OS,
SLC2A9, TFPT, ZNF513, LEPR, HSCB, TRIB1, UCN, DMRTA1, MAF, NELFE, HOXB8, ST6GAL1, CNTN5, BCL2, HLA-DQB2, C4orf17, TRMT10A, C1orf115, TAX1BP1, APOA5, PACS1, ARHGEF18, PCCB, G6PC2, APOA4,
HFE, CRACR2B, RREB1, EFNA3, HOXB1, STARD10, RELB, APOE, EHMT2, CPLANE2, TALDO1, FUT1, SPHK2, HLA-DOB, BDNF, OASL, EFNA4, BUD13, MLXIPL, QPCTL, GTF3C2, DBP, SUGP1, GIPR, SNRPD3,
SLC17A1, POLR1C, ORM2, TOMM40, ROBO4, CEND1, ANGPTL3, TECTB, CDKN1C, WHRN, PHLPP1, ANO4, H3C1, CCDC15, KLHL26, PIDD1, PIWIL3, TIMP4, GRB14, COBLL1, OR14J1, SPC25, HKDC1, SH2B3, SPPL3,
MAP3K1, DCLRE1B, C4B, HEPN1, TF, BLOC1S2, LBHD2, H4C3, ORM1, RSPO3, MEF2B, MRC1, DXO, ZPR1, H4C2, HOXB6, LENG1, ANKH, TSEN2, SLC39A12, NDUFA3, LYPLAL1, CHID1, PRKCD, PTRHD1,
KDSR, PTPRD, CAMKV, DCST1, CAGE1, CCDC117, CDKAL1, LGR4, TFAP2D, NCAN, POLR3A, RASIP1, DNAJC6, INS-IGF2, HLA-DRB1, SMIM29, GIN1, BCL2L15, HNF1B, H2BC5, RAE1, C4A, HNF4A, MAPKAPK5, SAMD3,
PSMB8, TLE1, R3HDML, DPH1, TTC28, OR11A1, ANK1, FAM167A, RPL18, CHUK, KRTCAP2, TFAP2B, ZMIZ1, MAMSTR, EIF2B4, APOC4, RAF1, TAS1R2, SLC18A1, RABEP2, CNOT3, MRPS7, SUMO2, FNBP1, SULT4A1,
ZBTB12, H2BC6, PHETA1, EXOC3L4, HOXB9, RAB6B, HOXB4, PPM1G, ADCY5, HOXB5, NCR3LG1, ROBO3, TMC4, FGF21, HMGA2, SMG6, COMP, RBM17, CHEK2, INSR, BPTF, C4orf54
